NCI-H2030
Homo sapiens, Harmonizome dataset COSMIC Cell Line Gene CNV Profiles

disease: adenocarcinoma; non-small cell lung cancer (lung primary) (Cell Line Ontology, CLO_0008041)

Set type: cell line
Association: gene-cell line associations by copy number variation of gene across cell lines
Measurement: copy number variation by microarray

High copy number (22):
- CPS1 (carbamoyl-phosphate synthase 1)
- CASP10 (caspase 10)
- CPS1-IT1 (CPS1 intronic transcript 1)
- CFLAR-AS1 (CFLAR antisense RNA 1)
- HYCC2 (hyccin PI4KA lipid kinase complex subunit 2)
- CFLAR (CASP8 and FADD like apoptosis regulator)
- MYL1 (myosin light chain 1)
- NDUFB3 (NADH:ubiquinone oxidoreductase subunit B3)
- ACADL (acyl-CoA dehydrogenase long chain)
- LANCL1 (LanC like glutathione S-transferase 1)
- RPE (ribulose-5-phosphate-3-epimerase)
- KANSL1L (KAT8 regulatory NSL complex subunit 1 like)
- C1QTNF1 (C1q and TNF related 1)
- C1QTNF1-AS1 (C1QTNF1 antisense RNA 1)
- RBFOX3 (RNA binding fox-1 homolog 3)
- CANT1 (calcium activated nucleotidase 1)
- LGALS3BP (galectin 3 binding protein)
- ENGASE (endo-beta-N-acetylglucosaminidase)
- TIMP2 (TIMP metallopeptidase inhibitor 2)
- USP36 (ubiquitin specific peptidase 36)
- CYTH1 (cytohesin 1)
- LINC00226 (long independently transcribed non-coding RNA 226)

Low copy number (34):
GYG2, ARSL, ARSD, XG, TOM1L1, SMARCA4, FAM9B, ANOS1, FAM9A, VCX3B, LRP1B, LOC389906, MIR4770, WWC3, LOC100288814, CLCN4, VCX3A, ARSF, LINC01546, NLGN4X, ARSH, MXRA5, PRKX, TBL1X, SHROOM2,
GPR143, VCX2, MIR651, VCX, PNPLA4, PDE4D, MIR4767, PUDP, STS
